# positive regulation of nitrogen compound metabolic process (GO:0051173)

Organism: Saccharomyces cerevisiae
Source: YeastEnrichr library GO Biological Process 2018
Set type: genes annotated to a Gene Ontology biological process

Genes (9):
UPS1, SWE1, PPH3, PDR17, THI3, THI2, PDC2, TSC3, CSR1
